Phenotype: resistance to chemicals: decreased (crystal violet)
Species: Saccharomyces cerevisiae S288C
Database: Saccharomyces Genome Database phenotype annotations
Parent terms: is a resistance to chemicals: decreased

Genes whose perturbation gives this phenotype (2):
- AQR1 (Aqr1p): null, classical genetics PMID:11922628
- PDR16 (phosphatidylinositol transporter): null, classical genetics PMID:9890948
